Regulator (lncRNA or gene): CCAT1-L
Species: Homo sapiens
Database: LncTarD

Positively regulated targets (4):
- EPHB2 (EPH receptor B2): Gastric adenocarcinoma, epithelial to mesenchymal transition(+);cell metastasis(+); PMID 30254457
- T-ERK: Gastric adenocarcinoma, cell proliferation(+);cell migration(+);cell invasion(+); PMID 30254457
- MYC (MYC proto-oncogene, bHLH transcription factor): Gastric adenocarcinoma, cell proliferation(+);cell migration(+);cell invasion(+); Gastric adenocarcinoma, epithelial to mesenchymal transition(+);cell metastasis(+); PMID 30254457
- RAS: Gastric adenocarcinoma, cell proliferation(+);cell migration(+);cell invasion(+); Gastric adenocarcinoma, epithelial to mesenchymal transition(+);cell metastasis(+); PMID 30254457

Targets reported both ways (1):
- EIF2AK3 (eukaryotic translation initiation factor 2 alpha kinase 3): Gastric adenocarcinoma, cell proliferation(+);cell migration(+);cell invasion(+); PMID 30254457
